Guide to Pharmacology Chemical Ligands of Receptors
Organism: Homo sapiens
Source: Harmonizome
Chemical ligand-receptor interactions curated by experts

UTS2R (U-II-(4-11) (human))
PDE3A (anagrelide; A 1,5-dihydroimidazo[2,1-]quinazoline having an oxo substituent at the 2-position and chloro substituents at the 6- and 7-positions. (Chemical Entities of Biological Interest Ontology, CHEBI_142290))
SCN10A, SCN3A, SCN9A (lacosamide)
GPR18, GPR55, TRPM8, TRPV2, TRPV3 (cannabidiol; An organic molecular entity that has formula C21H30O2. (Chemical Entities of Biological Interest Ontology, CHEBI_69478))
HTR1D, HTR6 (dimethyltryptamine)
SLCO2A1 (bromocresol green)
GPR84 (2-hydroxy lauric acid; A monohydroxy fatty acid with a lauric acid core substituted at position 2 by a hydroxy group, which confers chirality; a component of cellular lipids in Pseudomonas strains. (Chemical Entities of Biological Interest Ontology, CHEBI_36211))
ABL1 (dasatinib)
F2RL3 (GYPGKF-NH2)
P2RY6 (MRS2567)
FDFT1 (4-[3-(2-fluorophenoxy)phenyl]-1-phosphonatobutane-1-sulfonate)
GABBR1 (CGP 64213)
BDKRB1 (NVP-SAA164)
PTGS1, PTGS2 (phenylbutazone; A member of the class of pyrazolidines that is 1,2-diphenylpyrazolidine-3,5-dione carrying a butyl group at the 4-position. (Chemical Entities of Biological Interest Ontology, CHEBI_48574))
C5AR2 (CHIPS-(28-149))
GALR1, GALR2 (galanin(1-15))
MC1R, MC3R, MC4R, MC5R (afamelanotide)
CHRNA1 (succinylcholine; A quaternary ammonium ion that is the bis-choline ester of succinic acid. (Chemical Entities of Biological Interest Ontology, CHEBI_45652))
DRD1, DRD2, DRD3, DRD4, DRD5 (rotigotine)
FDFT1 (L-735021)
GABRA1 (zaleplon; A pyrazolo[1,5-a]pyrimidine having a nitrile group at position 3 and a 3-(N-ethylacetamido)phenyl substituent at the 7-position. (Chemical Entities of Biological Interest Ontology, CHEBI_10102))
GPBAR1 (oleanolic acid; A pentacyclic triterpenoid that is olean-12-en-28-oic acid substituted by a beta-hydroxy group at position 3. (Chemical Entities of Biological Interest Ontology, CHEBI_37659))
GABRA1, GABRA2, GABRA3, GABRA5 (triazolam; A triazolobenzodiazepine that has formula C17H12Cl2N4. (Chemical Entities of Biological Interest Ontology, CHEBI_9674))
ADORA3, KCNA4 (nicardipine)
BDKRB1 (compound 12 [PMID:12723943])
MPL (romiplostim)
TRPA1 (resolvin D2; A very long-chain fatty acid that has formula C22H32O5. (Chemical Entities of Biological Interest Ontology, CHEBI_81565))
HRH1 ((-)-chlorpheniramine)
SLC6A2, SLC6A3 (bupropion; A propanone that is propan-1-one substituted by a tert-butylamino group at position 2 and a 3-chlorophenyl group at position 1. (Chemical Entities of Biological Interest Ontology, CHEBI_3219))
TOP2A (etoposide; A furonaphthodioxole that has formula C29H32O13. (Chemical Entities of Biological Interest Ontology, CHEBI_4911))
